Disease: syndromic microphthalmia 6
Species: Danio rerio
Database: Alliance of Genome Resources disease annotations
Description: A syndromic microphthalmia characterized by clinical anophthalmia or microphthalmia, retinal dystrophy, and/or myopia, associated in some cases with cerebral anomalies that has material basis in heterozygous mutation in the BMP4 gene on chromosome 14q22.2.
Identifier: DOID:0111805
Synonyms: Anophthalmia, Clinical, With Micrognathia, Malformed Ears, Digital Anomalies, And Abnormal External Genitalia; Bakrania-Ragge syndrome; BMP4-RELATED SYNDROMIC MICROPHTHALMIA; MCOPS6; Microphthalmia And Pituitary Anomalies; microphthalmia with brain and digit anomalies
Parent terms: is a autosomal dominant disease; is a syndromic microphthalmia; is a Urogenital Abnormalities; is a Congenital Limb Deformities; is a Nervous System Malformations
Evidence codes: IEA electronic annotation

Associated genes (1):
- bmp4 (bone morphogenetic protein 4): implicated via orthology, IEA based on BMP4 (Hsa)
